# PMC4726337-srep19705-s2.xls-down M IL-4 Vs M IFN-γ LPS-Unnamed 16

Organism: Homo sapiens
Source: Enrichr library Rummagene signatures
Set type: gene sets mined from supplementary tables of open-access papers
Resource: https://rummagene.com/

Labelled down (1353):
A1BG, AAMDC, ABCA1, ABCD4, ABCE1, ABHD16A, ABHD2, ABL2, ACAP2, ACOT6, ACR, ACSBG2, ACSL6, ACTA2, ACTC1, ACTG1, ACTL6B, ACTR6, ADAD2, ADAM28, ADAM7, ADAM9, ADAMDEC1, ADAMTS9, ADARB2,
ADCY2, ADCY6, ADCY8, ADGRD1, ADGRL1, ADGRL2, ADGRV1, ADH1A, ADH1B, ADH1C, ADM, ADPGK, ADRM1, ADSS2, AFAP1, AFDN, AGAP1, AGBL1, AHI1, AIDA, AK2, AK5, AK8, AKAP6, AKR1C1,
AKR1C2, AKR1C3, AKR1C4, ALDH8A1, ALDH9A1, ALG10, ALG10B, AMFR, ANAPC10, ANK1, ANK2, ANKFN1, ANKFY1, ANKRD33B, ANKRD37, ANKRD40, ANKRD44, ANO3, ANO6, ANXA5, AP1AR, APBB2, APOBEC3B, APOBEC3D, APOBEC3F,
APOBEC3G, APOBEC3H, APOL1, APOL2, APOL3, APOL4, APTX, AQP2, AQP4, AQP5, ARB2A, ARHGAP15, ARHGAP23, ARHGAP26, ARHGAP44, ARHGEF19, ARHGEF4, ARHGEF5, ARHGEF7, ARHGEF9, ARID4A, ARL6IP6, ARNT2, ART4, ASAH1,
ASCC3, ASH1L, ASIC2, ASTN2, ATE1, ATF2, ATG10, ATG12, ATL3, ATOSA, ATP5F1E, ATP5F1EP2, ATP5MC1, ATP6V0E2, ATP6V1B2, ATP6V1C1, ATXN1L, ATXN2, AVL9, BABAM2, BACE2, BACH1, BARX1, BAZ1A, BAZ2B,
BBOX1, BCAR3, BCL2L1, BCL7C, BDNF, BET1L, BIRC8, BLNK, BLOC1S2, BMP7, BMP8A, BMP8B, BOLA3, BRD7, BRINP3, BROX, BTG1, BUB1B-PAK6, BUD23, C1RL, CABIN1, CACNA1H, CACNA2D1, CACNA2D3, CACNB2,
CALHM6, CAMTA1, CASP1, CASP12, CAV1, CBFA2T3, CBLL1, CBLL2, CBX7, CBY1, CBY3, CCAR2, CCDC13, CCDC18, CCDC33, CCDC59, CCDC60, CCDC71L, CCDC74A, CCDC74B, CCDC85A, CCDC85C, CCL5, CCM2, CCN5,
CCNG1, CCNT2, CCPG1, CCT4, CD27, CD274, CD48, CDH13, CDK14, CDK5RAP3, CDKN2A, CDKN2B, CDRT4, CELF2, CELF3, CENATAC, CEP250, CERKL, CFAP100, CFAP157, CFAP418, CFAP44, CFAP52, CFAP58, CFAP69,
CHI3L1, CHIT1, CHKA, CHKB, CHL1, CHMP3, CHRM2, CHRM3, CHST2, CHST9, CKAP4, CLASP1, CLCN6, CLDN10, CLDN25, CLEC12B, CLEC2D, CLIP4, CLK1, CLSPN, CLSTN2, CMIP, CMSS1, CMYA5, CNIH3,
CNOT10, COBLL1, COCH, COG5, COL18A1, CORO6, COX17, CP, CPA3, CPA5, CPAP, CPB1, CPT1B, CPVL, CREB1, CRHR1, CRISPLD2, CRLF3, CRNN, CRYM, CSMD2, CSNK1A1, CSNK1E, CSNK2A2, CSRP2,
CTC1, CTDSP2, CTDSPL2, CTNNA2, CTTNBP2, CUL4A, CWC22, CXCL9, CYB5D1, CYBA, CYLD, CYP19A1, CYP26C1, CYP2U1, CYP3A5, CYSTM1, CYTH2, D2HGDH, DARS1, DCAF8, DCPS, DCTN1, DCTN5, DDX39B, DEDD2,
DENND10, DENND10P1, DENND3, DENND4C, DET1, DGAT2, DHDDS, DHRS13, DIAPH2, DIAPH3, DIS3L2, DISC1, DLC1, DLEU7, DLG2, DLG5, DLGAP1, DLX2, DLX6, DMAC2L, DMTF1, DMXL2, DNAAF4, DNAJC25, DNAJC25-GNG10,
DNAJC27, DNAJC6, DNAJC9, DNTT, DOCK4, DOK6, DPH5, DPP6, DR1, DRC11, DSCAM, DSG1, DSG4, DTNBP1, DUS4L, DYNLL2, DYNLRB2, DYNLT2B, DYRK3, EAF1, EBF1, ECD, ECI2, ECT2L, EDIL3,
EDRF1, EEF1A1, EEF1A1P5, EFCAB3, EIF2B5, EIF4E, EIF4ENIF1, EMC3, EMP2, ENTPD1, ENTPD4, EPB41L4A, EPHA1, EPN3, EPS15, ERAP1, ERICH1, ERMAP, ERO1A, ETNK2, EXOC7, EXOSC10, EXTL3, EYA1, EYA2,
FABP6, FADD, FAF1, FAM111A, FAM149B1, FAM174B, FAM193A, FAM20C, FAM221B, FAM222A, FAM228A, FAM241A, FAM53C, FANCL, FANK1, FAR1, FAS, FBP2, FBXL19, FCGR1A, FCGR1BP, FCGR3A, FCGR3B, FER1L5, FGF1,
FGF11, FGF13, FGGY, FGL1, FHIP1A, FIGNL2, FILIP1L, FIP1L1, FKBP1A, FKBP1C, FLNB, FMC1, FMC1-LUC7L2, FMR1, FN1, FNDC1, FOXG1, FOXJ1, FOXK2, FOXN3, FOXP1, FREM2, FSD2, FSIP2, G3BP1,
G6PC3, GABRA6, GALNT2, GALNT9, GAS7, GATAD1, GCC2, GCM2, GCOM1, GDAP1, GDNF, GFOD2, GGACT, GGCT, GINS4, GJA5, GLG1, GLIS3, GLS, GLTP, GLYCTK, GMDS, GNAS, GNB4, GNG5,
GNG5B, GNPDA2, GOLGA7B, GOPC, GORAB, GOSR2, GOT2, GP1BA, GPAT4, GPC5, GPHN, GPR107, GPR84, GRAP2, GREB1L, GREM2, GRID2, GRIK1, GRK3, GRM4, GRPEL2, GSK3B, GSN, GTF2H2, GTF2H2C,
GTF2H2C_2, GTSF1, H2AZ1, H2AZ2, H2BC18, HAND2, HAS2, HAUS1, HAUS2, HCCS, HEATR4, HECA, HECTD4, HELLS, HHATL, HHIP, HLF, HLX, HMBOX1, HMCN1, HMGCS1, HMMR, HOATZ, HOXA3, HOXA4,
HOXB2, HOXD1, HPS3, HS3ST3B1, HSD17B10, HSD17B3, HSF2BP, HSPB8, HSPBP1, HTR2A, HTR2B, HTR3A, HYPK, ICMT, IDH1, IDO1, IFITM2, IFITM3, IFNG, IFT140, IGFBP7, IGLL1, IGLL5, IKBKB, IL13,
IL15RA, IL2RA, IL6ST, INCA1, INO80, INO80D, INSL6, INTS11, INTS3, INTS6L, INTS9, IQCJ-SCHIP1, IQGAP2, IQSEC3, IRAG1, IRAG2, ISL1, ITFG1, ITGA1, ITGA4, ITGA5, ITGA6, ITGA9, ITGAE, ITPR1,
ITPRIP, ITSN2, IWS1, JAK1, JDP2, JPH2, JPT1, JUP, KAT6B, KATNIP, KBTBD11, KCND3, KCNJ14, KCNK12, KCNMA1, KCTD13, KCTD14, KCTD21, KDM5C, KIAA1191, KIAA1614, KIF13B, KIF21B, KIF26B, KIRREL3,
KIZ, KLC1, KLF6, KLF7, KLHL27, KRT7, KSR2, KTI12, L3MBTL2, LARGE1, LARP7, LASP1, LATS1, LCMT1, LDB1, LEFTY2, LEO1, LGALSL, LGR5, LHFPL3, LHX1, LHX2, LINC02210-CRHR1, LIX1L, LMAN2L,
LMF1, LMO3, LMTK1, LNX1, LOXL1, LPIN2, LPP, LRATD2, LRFN2, LRIG1, LRP11, LRP2BP, LRP8, LRPAP1, LRRC37A, LRRC37A2, LRRC37A3, LRRC37B, LRRC52, LRRC58, LRRC75A, LRRC8C, LRRC9, LRRK1, LRRK2,
LSAMP, LSM1, LTBP2, LUC7L2, LY6E, LYN, LYPD1, LYPLAL1, LYVE1, LYZL1, LYZL2, MACC1, MAD1L1, MAD2L1, MAGI2, MAL2, MAN2C1, MAP3K14, MAPK6, MAPK8IP1, MAPKAP1, MAPKBP1, MAPRE2, MARCHF6, MARCKSL1,
MATN1, MAZ, MBNL1, MBNL3, MC1R, MCM3AP, MCPH1, MCRIP2, MCTP1, MDGA1, MDK, MDM2, ME3, MED11, MED27, MEF2C, MEIS1, METTL23, METTL25, METTL4, MIA3, MIF, MINDY2, MIS18A, MKLN1,
MLX, MMP16, MMP2, MMP20, MMP25, MNT, MORC3, MOSMO, MOV10, MRPL44, MRPS30, MRRF, MSI1, MSI2, MSLN, MSTO1, MTERF4, MTHFD1, MTHFD1L, MTO1, MTRFR, MTURN, MVD, MVP, MXD1,
MYCBP2, MYH1, MYH11, MYH13, MYH2, MYH4, MYH8, MYL12A, MYL12B, MYLK, MYNN, MYO18A, MYO18B, MYO1E, MYO1G, MYOM3, MYRF, MYZAP, N4BP2L2, NAALADL2, NAGPA, NANOS3, NARF, NAV1, NAXD,
NCALD, NCAM1, NCKAP5, NCKIPSD, NCOR2, NDUFAF5, NDUFC2, NDUFC2-KCTD14, NECTIN1, NEK11, NEK6, NELL1, NETO1, NEU4, NEXN, NFATC3, NFIA, NFU1, NHS, NIPA1, NKAIN4, NKTR, NKX2-1, NLRC3, NNMT,
NNT, NOP14, NPPA, NPSR1, NR2C2, NR2F2, NRBP2, NREP, NRG1, NRG2, NSD3, NT5DC1, NTRK3, NUDT5, NUP214, NUP37, NUP50, NUTM2A, NUTM2B, NUTM2D, NUTM2E, NUTM2F, NUTM2G, OAS1, OAS2,
OAS3, OAZ3, OCA2, OLFML1, OPA1, OPLAH, OR2A1, OR2A4, OR2A42, OR2A7, OR4F16, OR4F21, OR4F29, OR4F3, OR51B6, OR51I1, OR51I2, OR51M1, OR51Q1, OR52D1, OR6C2, OR6C70, ORC2, OSGEP, OSTM1,
OXA1L, OXCT1, P2RX4, P2RX7, PA2G4, PAGR1, PAK1, PAK6, PANK1, PANK2, PANX2, PAQR5, PARG, PAX5, PBX4, PCDH10, PCED1B, PCF11, PCGF3, PCMTD1, PCSK6, PDE10A, PDE11A, PDE4D, PDE4DIP,
PDE5A, PDE7B, PDHB, PDPR, PDZD2, PEBP4, PEDS1, PEDS1-UBE2V1, PELP1, PER3, PEX1, PFDN1, PFKM, PFN2, PGAM2, PHACTR2, PHACTR3, PHF14, PHF20, PHF21A, PHKA1, PHKA2, PHLPP2, PHRF1, PIEZO1,
PIGB, PINX1, PITPNB, PITRM1, PKIA, PKN2, PKNOX2, PLCXD2, PLEK, PLEKHA6, PLEKHA7, PLEKHG3, PLEKHM1, PLEKHM3, PLK1, POFUT2, POLD4, POLM, POLR2M, POPDC1, POPDC3, PORCN, POT1, POU2AF1, POU2F2,
POU5F1, POU5F1B, PPA1, PPFIA2, PPM1F, PPM1H, PPP1R16A, PPP1R2, PPP1R21, PPP1R2B, PPP1R2P1, PPP1R36, PPP2R2A, PRC1, PRDM15, PRDM4, PRELID3B, PREP, PRKAB1, PRKAB2, PRKACB, PRKAG2, PRKCA, PRKCQ, PRKCZ,
PRKD1, PRKRA, PRR29, PRRC2B, PRRT3, PRSS8, PSMA3, PSMA5, PSMC3IP, PSMD1, PSMD6, PTCH1, PTGR1, PTHLH, PTN, PTPN3, PTPRB, PTPRD, PTPRG, PTRH1, PXN, PXT1, PYGL, QSOX1, QTGAL,
RAB11FIP2, RAB18, RAB1B, RAB1C, RAB27B, RAB2B, RAB30, RAB40A, RAB40AL, RAB40B, RAB6A, RAB6C, RAB6D, RAD50, RAD51, RAET1E, RAET1G, RAET1L, RALY, RANBP2, RAP1A, RAP2C, RB1, RBM15, RBM18,
RBM34, RBM38, RBM47, RBM5, RBMX, RCAN3, RCHY1, RCL1, RCN1, REL, RERE, RETREG1, RFFL, RHBDD3, RHOBTB2, RHOU, RIPK2, RIPOR3, RMDN2, RMI2, RMP64, RNASE11, RNASE12, RNASEH2B, RNF103,
RNF103-CHMP3, RNF130, RNF144A, RNF157, RNF32, RNF34, RNF43, RO60, RORA, RPH3AL, RPL26, RPL26L1, RPS6KB2, RPS7, RPTOR, RPUSD4, RRP12, RSF1, RSRC1, RSRC2, RTN4RL1, RUMY1, RUMY2, RUMY3, RUMY4,
RUNX1, RXYLT1, SACK1A, SAP30BP, SAPCD2, SAT1, SATB2, SBF2, SBSPON, SCARF1, SCFD1, SCG3, SCHIP1, SCIN, SCLY, SDAD1, SDCBP2, SDK1, SDK2, SEC61A2, SEC62, SELL, SEMA6A, SEMA6D, SENP1,
SERF1A, SERF1B, SERF2, SERHL, SERHL2, SERINC4, SERPINA11, SERPINA9, SERPINE1, SERTAD2, SESN3, SGCA, SGCD, SGMS1, SGO1, SGSM2, SH2D5, SH3BP1, SH3BP4, SH3BP5, SH3RF1, SH3TC2, SHANK2, SHISA6, SIDT2,
SIK3, SIL1, SIN3A, SIPA1L1, SKAP1, SKOR1, SLC12A2, SLC15A4, SLC16A1, SLC16A7, SLC1A2, SLC22A5, SLC25A18, SLC25A26, SLC25A27, SLC25A43, SLC25A5, SLC25A53, SLC26A9, SLC28A3, SLC30A10, SLC30A4, SLC35F3, SLC35G2, SLC41A3,
SLC6A12, SLC6A13, SLC6A17, SLC8A1, SLC9A9, SLCO2B1, SLCO5A1, SMARCAD1, SMG1, SMG6, SMIM12, SMIM15, SMN1, SMN2, SNAI3, SNAP25, SNCAIP, SNED1, SNF8, SNTG1, SNX10, SNX17, SNX29, SNX29P2, SNX6,
SORCS3, SORD, SOX2, SOX21, SOX7, SPATA17, SPECC1, SPINDOC, SPNS1, SPON2, SPPL2A, SPRED3, SPTBN1, SRCIN1, SRD5A3, SREBF2, SRGAP1, SRGAP2, SRP54, SRPX, SRSF10, SRSF5, SSBP1, SSH2, ST18,
ST6GAL2, ST7, ST8SIA6, STAR, STARD4, STEAP1, STEAP1B, STIM1, STK4, STPG2, STX17, STX18, STX8, SUGCT, SUN2, SUPT4H1, SV2C, SVIL, SVIP, SYAP1, SYN3, SYNDIG1, SYNJ2BP, SYNPO, SYT13,
SYT15, SYT15B, SYT16, SYT9, TAB3, TACC1, TAGLN, TANC2, TANGO2, TANGO6, TAPT1, TAS2R41, TAS2R60, TBC1D14, TBC1D24, TCF21, TCF7L2, TCL1A, TCTN2, TDRD6, TENM2, TENM4, TENT5C, TET2, TEX261,
TEX9, TGFB3, TGM4, THBS1, THBS3, THBS4, THOC3, THSD7A, TICAM2, TIPE3, TJP1, TLR8, TM4SF19, TMA7, TMA7B, TMC5, TMC7, TMED4, TMED7, TMED7-TICAM2, TMEM109, TMEM11, TMEM116, TMEM117, TMEM132D,
TMEM165, TMEM170A, TMEM184C, TMEM209, TMEM220, TMEM222, TMEM233, TMEM243, TMEM254, TMEM26, TMEM44, TMEM61, TMPO, TMPRSS5, TMX2, TNFAIP3, TNFSF10, TNKS2, TNPO1, TNR, TOM1, TOMM22, TPTEP2-CSNK1E, TRAF3IP2, TRAM2,
TRAPPC12, TRAPPC3L, TRAPPC9, TRHDE, TRIM36, TRMT2B, TRNAU1AP, TRPM5, TRPS1, TSHZ2, TSN, TSNAX, TSPAN5, TSPAN9, TTC14, TTC23, TTC28, TTLL5, TTLL7, TTN, TUBA1C, TUBA4A, TUBB3, TVP23B, TVP23C,
TVP23C-CDRT4, TXNDC12, TYW5, U2SURP, UBE2F, UBE2I, UBE2Q1, UBE2R2, UBE2Z, UBL7, UBTF, UBXN7, UFD1, UFSP2, UGT1A10, UGT1A6, UGT1A7, UGT1A8, UGT1A9, UHRF2, ULBP1, ULBP2, ULBP3, UNC5B, UPK3B,
USP17L1, USP17L10, USP17L11, USP17L12, USP17L13, USP17L15, USP17L17, USP17L18, USP17L19, USP17L2, USP17L20, USP17L21, USP17L22, USP17L24, USP17L25, USP17L26, USP17L27, USP17L28, USP17L29, USP17L3, USP17L30, USP17L4, USP17L5, USP17L6P, USP17L7,
USP17L8, USP27X, USP3, USP30, UTY, UVSSA, UXT, VAMP7, VAPB, VASH1, VEGFC, VEZT, VGLL4, VIRMA, VPS13C, VPS26C, VPS53, VPS9D1, VRK2, VSTM2B, VWA1, WARS1, WARS2, WASF2, WASL,
WDR20, WDR82, WEE2, WIPF1, WT1, WWOX, WWP1, XAF1, XIAP, XKR5, XKR6, XPA, XRRA1, YWHAZ, YY1, ZBTB16, ZBTB20, ZBTB47, ZC3H12A, ZC3HC1, ZCCHC12, ZCCHC18, ZDHHC20, ZDHHC4, ZEB2,
ZFAND1, ZFAT, ZFHX4, ZGRF1, ZHX2, ZMIZ1, ZMIZ2, ZMYND8, ZNF107, ZNF205, ZNF208, ZNF213, ZNF346, ZNF385A, ZNF483, ZNF488, ZNF513, ZNF521, ZNF582, ZNF652, ZNF688, ZNF729, ZNF821, ZNF91, ZNF99,
ZNRD2, ZSCAN18, ZW10

Study: PMC4726337
